# meningioma

Organism: Danio rerio
Source: Alliance of Genome Resources disease annotations
Evidence codes: IEA electronic annotation

A central nervous system cancer that are manifested in the central nervous system and arise from the arachnoid cap cells of the arachnoid villi in the meninges.

Associated genes (23):
- alp3 (alkaline phosphatase 3): implicated via orthology, IEA based on PHO8 (Sce)
- alpi.1 (alkaline phosphatase, intestinal, tandem duplicate 1): implicated via orthology, IEA based on PHO8 (Sce)
- alpi.2 (alkaline phosphatase, intestinal, tandem duplicate 2): implicated via orthology, IEA based on PHO8 (Sce)
- arhgap28 (Rho GTPase activating protein 28): marker via orthology, IEA based on ARHGAP28 (Hsa)
- epb41l3a (erythrocyte membrane protein band 4.1 like 3a): marker via orthology, IEA based on EPB41L3 (Hsa)
- epb41l3b (erythrocyte membrane protein band 4.1 like 3b): marker via orthology, IEA based on EPB41L3 (Hsa)
- gstm.1 (glutathione S-transferase mu, tandem duplicate 1): implicated via orthology, IEA based on GSTM3 (Hsa)
- gstm.2 (glutathione S-transferase mu tandem duplicate 2): implicated via orthology, IEA based on GSTM3 (Hsa)
- hgfa (hepatocyte growth factor a): marker via orthology, IEA based on HGF (Hsa)
- hgfb (hepatocyte growth factor b): marker via orthology, IEA based on HGF (Hsa)
- kmt2d (lysine methyltransferase 2D): marker via orthology, IEA based on KMT2D (Hsa)
- mn1a (MN1 proto-oncogene, transcriptional regulator a): implicated via orthology, IEA based on MN1 (Hsa)
- mn1b (MN1 proto-oncogene, transcriptional regulator b): implicated via orthology, IEA based on MN1 (Hsa)
- mtrr (5-methyltetrahydrofolate-homocysteine methyltransferase reductase): implicated via orthology, IEA based on MTRR (Hsa)
- nf2a (NF2, moesin-ezrin-radixin like (MERLIN) tumor suppressor a): implicated via orthology, IEA based on NF2 (Hsa)
- nf2b (NF2, moesin-ezrin-radixin like (MERLIN) tumor suppressor b): implicated via orthology, IEA based on NF2 (Hsa)
- smarcb1a (SWI/SNF related BAF chromatin remodeling complex subunit B1a): implicated via orthology, IEA based on SMARCB1 (Hsa)
- smarcb1b (SWI/SNF related BAF chromatin remodeling complex subunit B1b): implicated via orthology, IEA based on SMARCB1 (Hsa)
- smarce1 (SWI/SNF related BAF chromatin remodeling complex subunit E1): implicated via orthology, IEA based on SMARCE1 (Hsa)
- spon2a (spondin 2a, extracellular matrix protein): marker via orthology, IEA based on SPON2 (Hsa)
- spon2b (spondin 2b, extracellular matrix protein): marker via orthology, IEA based on SPON2 (Hsa)
- xrcc1 (X-ray repair complementing 1): implicated via orthology, IEA based on XRCC1 (Hsa)
- xrcc3 (X-ray repair complementing 3): implicated via orthology, IEA based on XRCC3 (Hsa)

Further genes annotated to more specific terms (6):
sufu pdgfba ptenb tp53 ptena pdgfbb

Identifier: DOID:3565
Synonyms: meningiomas; meningiomatoses; meningiomatosis; meningothelial cell tumor; multiple meningioma; multiple meningiomas
Parent terms: is a central nervous system cancer; is a Nerve Tissue Neoplasms; is a Vascular Tissue Neoplasms; is a Meningeal Neoplasms
Child terms with annotated genes: familial meningioma (10); meninges sarcoma (1)
